Lymphoma_Mahadevan05_21genes_PTCL-NOSvsNormalLymphNode
Homo sapiens, GeneSigDB

Table 1b. Highly overexpressed genes in PTCL-NOS compared with normal peripheral blood T cells or lymph node: PTCL-NOS vs normal lymph node: top increases

Tissue: Lymphoma
Study organism: Human
Platform: affy_U133A_2
Source paper: PMID 16373702, Table1b1

Genes (16):
AIF1, CCL18, CCL5, CHI3L1, CORO1A, CRIP1, FLI1, HLA-DQB1, LYZ, MAP4K1, NKG7, PPP1R16B, PSMB8, RAC2, SH2D1A, UBD
